Gene list: Human T-lymphotropic virus 2 Gag-Pro-Pol
Species: Homo sapiens
Database: Enrichr library Virus-Host PPI P-HIPSTer 2020
Set type: human proteins that interact, or are predicted to interact, with a virus or viral protein
Resource: http://phipster.org/

Genes (128):
- ACTN1 (actinin alpha 1)
- ACTN4 (actinin alpha 4)
- ADRB2 (adrenoceptor beta 2)
- AHCY (adenosylhomocysteinase)
- APP (amyloid beta precursor protein)
- ARHGEF7 (Rho guanine nucleotide exchange factor 7)
- ARRB2 (arrestin beta 2)
- ASPRV1 (aspartic peptidase retroviral like 1)
- ATM (ATM serine/threonine kinase)
- B2M (beta-2-microglobulin)
- BAG3 (BAG cochaperone 3)
- BAG6 (BAG cochaperone 6)
- BMPR1B (bone morphogenetic protein receptor type 1B)
- BRCA1 (BRCA1 DNA repair associated)
- BRD4 (bromodomain containing 4)
- CAND1 (cullin associated and neddylation dissociated 1)
- CCNT1 (cyclin T1)
- CD8A (CD8 subunit alpha)
- CDK12 (cyclin dependent kinase 12)
- CDK2 (cyclin dependent kinase 2)
- CSNK2A1 (casein kinase 2 alpha 1)
- CTNNB1 (catenin beta 1)
- CTTN (cortactin)
- CUL1 (cullin 1)
- CUL3 (cullin 3)
- CYLD (CYLD lysine 63 deubiquitinase)
- DHX9 (DExH-box helicase 9)
- DIAPH1 (diaphanous related formin 1)
- EGFR (epidermal growth factor receptor)
- EIF2AK2 (eukaryotic translation initiation factor 2 alpha kinase 2)
- ELAVL1 (ELAV like RNA binding protein 1)
- EP300 (EP300 lysine acetyltransferase)
- EPRS1 (glutamyl-prolyl-tRNA synthetase 1)
- ERVK-10 (endogenous retrovirus group K member 10)
- ERVK-11 (endogenous retrovirus group K member 11)
- ERVK-18 (endogenous retrovirus group K member 18)
- ERVK-19 (endogenous retrovirus group K member 19, envelope)
- ERVK-21 (endogenous retrovirus group K member 21, envelope)
- ERVK-24 (endogenous retrovirus group K member 24)
- ERVK-25 (endogenous retrovirus group K member 25)
- ERVK-6 (endogenous retrovirus group K member 6, envelope)
- ERVK-7 (endogenous retrovirus group K member 7)
- ERVK-8 (endogenous retrovirus group K member 8, envelope)
- ERVK-9 (endogenous retrovirus group K member 9)
- ESR1 (estrogen receptor 1)
- EVL (Enah/Vasp-like)
- EZR (ezrin)
- FASLG (Fas ligand)
- FMNL1 (formin like 1)
- FN1 (fibronectin 1)
- FOXO1 (forkhead box O1)
- GAB3 (GRB2 associated binding protein 3)
- GRB2 (growth factor receptor bound protein 2)
- GSK3B (glycogen synthase kinase 3 beta)
- HDAC1 (histone deacetylase 1)
- HERV-K104
- HERVK_113
- HSP90AA1 (heat shock protein 90 alpha family class A member 1)
- HSP90AB1 (heat shock protein 90 alpha family class B member 1)
- HSPA4 (heat shock protein family A (Hsp70) member 4)
- HSPA8 (heat shock protein family A (Hsp70) member 8)
- HTT (huntingtin)
- IGSF8 (immunoglobulin superfamily member 8)
- ILK (integrin linked kinase)
- IRS4 (insulin receptor substrate 4)
- ITCH (itchy E3 ubiquitin protein ligase)
- ITGA4 (integrin subunit alpha 4)
- KDM1A (lysine demethylase 1A)
- KRABD2 (KRAB domain containing 2)
- LSM5 (LSM5 homolog, U6 small nuclear RNA and mRNA degradation associated)
- MDM2 (MDM2 proto-oncogene)
- MEX3C (mex-3 RNA binding family member C)
- MMS19 (MMS19 cytosolic iron-sulfur assembly component)
- MSN (moesin)
- MYC (MYC proto-oncogene, bHLH transcription factor)
- NDUFA9 (NADH:ubiquinone oxidoreductase subunit A9)
- NPM1 (nucleophosmin 1)
- PAICS (phosphoribosylaminoimidazole carboxylase and phosphoribosylaminoimidazolesuccinocarboxamide synthase)
- PCK1 (phosphoenolpyruvate carboxykinase 1)
- PFAS (phosphoribosylformylglycinamidine synthase)
- PIK3R1 (phosphoinositide-3-kinase regulatory subunit 1)
- PKM (pyruvate kinase M1/2)
- PLS3 (plastin 3)
- PML (PML nuclear body scaffold)
- PSIP1 (PC4 and SRSF1 interacting protein 1)
- PSMD1 (proteasome 26S subunit, non-ATPase 1)
- PSMD4 (proteasome 26S subunit ubiquitin receptor, non-ATPase 4)
- RAD23B (RAD23 nucleotide excision repair protein B)
- RPL6 (ribosomal protein L6)
- RRS1 (regulator of ribosome synthesis 1)
- SCAND3 (SCAN domain containing 3)
- SEC23A (SEC23 homolog A, COPII component)
- SF3B2 (splicing factor 3b subunit 2)
- SFN (stratifin)
- SIRT1 (sirtuin 1)
- SKIL (SKI like proto-oncogene)
- SNRPD1 (small nuclear ribonucleoprotein D1 polypeptide)
- SNRPD2 (small nuclear ribonucleoprotein D2 polypeptide)
- SNRPD3 (small nuclear ribonucleoprotein D3 polypeptide)
- SP1 (Sp1 transcription factor)
- SQSTM1 (sequestosome 1)
- SRC (SRC proto-oncogene, non-receptor tyrosine kinase)
- SRPK2 (SRSF protein kinase 2)
- SRRM1 (serine and arginine repetitive matrix 1)
- STAT1 (signal transducer and activator of transcription 1)
- STAT3 (signal transducer and activator of transcription 3)
- SUMO1 (small ubiquitin like modifier 1)
- SUMO2 (small ubiquitin like modifier 2)
- SYVN1 (synoviolin 1)
- TARS1 (threonyl-tRNA synthetase 1)
- TERF1 (telomeric repeat binding factor 1)
- TERF2 (telomeric repeat binding factor 2)
- TNNI2 (troponin I2, fast skeletal type)
- TP53 (tumor protein p53)
- TRIM28 (tripartite motif containing 28)
- U2AF2 (U2 small nuclear RNA auxiliary factor 2)
- UBC (ubiquitin C)
- UBD (ubiquitin like modifier D)
- VARS1 (valyl-tRNA synthetase 1)
- VCAM1 (vascular cell adhesion molecule 1)
- VCP (valosin containing protein)
- WAS (WASP actin nucleation promoting factor)
- YWHAB (tyrosine 3-monooxygenase/tryptophan 5-monooxygenase activation protein beta)
- YWHAE (tyrosine 3-monooxygenase/tryptophan 5-monooxygenase activation protein epsilon)
- YWHAG (tyrosine 3-monooxygenase/tryptophan 5-monooxygenase activation protein gamma)
- YWHAH (tyrosine 3-monooxygenase/tryptophan 5-monooxygenase activation protein eta)
- YWHAQ (tyrosine 3-monooxygenase/tryptophan 5-monooxygenase activation protein theta)
- YWHAZ (tyrosine 3-monooxygenase/tryptophan 5-monooxygenase activation protein zeta)
